Relations of Homo sapiens RNASE4 in MSigDB transcription factor motif sets, through Pathway Commons

RNASE4 has its expression controlled by FOXO4; HNF1A; MEIS1; RXRA; ZEB1.